acute intermittent porphyria
Xenopus laevis, Alliance of Genome Resources disease annotations

An autosomal dominant porphyria that is due to a deficiency of HYDROXYMETHYLBILANE SYNTHASE in the LIVER, the third enzyme in the 8-enzyme biosynthetic pathway of HEME. Clinical features are recurrent and life-threatening neurologic disturbances, ABDOMINAL PAIN, and elevated level of AMINOLEVULINIC ACID and PORPHOBILINOGEN in the urine.

Identifier: DOID:3890
Synonyms: acute intermittent porphyrias; AIP; AIP - acute intermittent porphyria; hydroxymethylbilane synthase deficiency; PBGD deficiencies; PBGD Deficiency
Parent terms: is a acute porphyria; is a Hepatic Porphyrias
Evidence codes: IEA electronic annotation

Associated genes (3):
- alas2.L (5'-aminolevulinate synthase 2 L homeolog): marker via orthology, IEA based on ALAS2 (Hsa)
- alas2.S (5'-aminolevulinate synthase 2 S homeolog): marker via orthology, IEA based on ALAS2 (Hsa)
- hmbs.L (hydroxymethylbilane synthase L homeolog): implicated via orthology, IEA based on HMBS (Hsa)
